Gene set: diplotene absent during oogenesis WBPhenotype:0001954
Species: Caenorhabditis elegans
Database: WormEnrichr library RNAi Phenotypes WormBase 2018
Set type: genes associated with a phenotype

Genes (118):
ani-2, arf-1, atp-1, atp-4, C05C8.7, cap-1, chs-1, copa-1, copd-1, csn-6, ctps-1, dhc-1, E03H4.8, eef-1A.1, eef-1A.2, eftu-2, eif-2beta, eif-2gamma, eif-3.C, eif-3.I, erfa-1, erfa-3, fasn-1, gld-1, grl-10,
his-18, his-19, his-21, his-31, his-33, his-47, his-51, his-57, his-61, his-65, his-68, his-7, hmgr-1, hmgs-1, hsp-1, inx-14, inx-8, inx-9, kdp-1, lin-41, lpin-1, lsm-5, mek-2, mog-5, mpk-1,
mup-4, nmt-1, noca-1, npp-7, ostb-1, paa-1, pat-4, pcf-11, rab-1, ran-1, rbx-1, rpl-10a, rpl-12, rpl-13, rpl-15, rpl-17, rpl-19, rpl-26, rpl-30, rpl-31, rpl-39, rpl-6, rpl-9, rplp-0, rps-10,
rps-15, rps-16, rps-19, rps-2, rps-20, rps-21, rps-23, rps-26, rps-27A, rps-3, rps-3A, rps-5, rps-6, rps-7, rps-8, rps-9, rpsa-1, rrsr-1, sar-1, sec-24.1, snr-4, snr-5, snr-6, snr-7, spk-1,
T01C3.11, T09B9.1, tads-1, tba-1, tba-2, tba-4, tbg-1, trcs-1, trcs-2, ubq-2, vha-11, vha-19, vha-4, vps-4, wee-1.3, Y32G9B.1, Y48G8AL.7, ZC434.4
